Organism: Homo sapiens
Source: ChEA3 tissue library, skin
Content: genes co-expressed with the factor in samples of this tissue

Co-expressed genes (300):
IL16, BCL2, LDLRAD4, VPS13C, UTRN, HERC1, SFMBT2, CD200R1, PRKCH, ZBTB37, GAS7, DOCK8, ATM, GPRIN3, ITGA9, TIGD1, SMG1P3, PTPRC, CELF2, ANKRD44, SSH2, ARHGEF6, SMG1P1, AKAP13, ELMO1,
MTURN, B4GALNT2, PARP8, FYB1, CCSER1, SLA, CD84, P2RY8, PIK3CG, PTPRJ, CD3E, ANK2, AC013264.1, BIRC6, SMG1, CLEC2D, TRAC, SASH3, P2RY10, CLASP2, HLA-DQA1, BLTP1, ATP8A1, ZNF704, HMCN1,
NCKAP1L, KIF13B, TENM1, NOTCH2NLA, ZNF831, CD52, TRAT1, CD3D, MARCHF1, THADA, RALGAPA1, MYCBP2, TBC1D4, MON2, DMXL1, SESN3, ITK, SYNE3, LRRK2, TRAF3IP3, MEF2C, MTCO2P33, TRAJ6, CSGALNACT1, ABCA6,
DISC1, BTLA, ASH1L, ST3GAL6, TRAJ7, PNRC1, SPTBN1, TBC1D10C, ARHGAP4, KMT2A, TEX9, ARHGAP30, GIMAP7, BRAF, TRAJ4, RXRG, ERBB3, ATG2B, ENTPD1, RASGRP1, GPR174, CD48, CD2, CHD6, LNPEP,
MAP3K1, GIMAP4, MFAP3L, DDX17, ITPR1, MBP, FGL2, STX7, KMT2C, ZEB2, BRWD1, MACF1, REL, AHR, DOCK2, ELK4, IKBKB, AKNA, ZNF736, MYO5A, ITPR2, WIPF1, MS4A6A, LCP1, SNX1,
GPR155, ARHGAP31, TET2, CYTH1, CD53, MXI1, ARID1B, KAT2B, TESPA1, SORCS1, CCNL2P1, EPS15, LSAMP, MPEG1, RABGAP1L, PARVG, TRPM1, MED13, RNF19A, TRAJ3, RESF1, TRAJ5, TIAM1, LY75, SPG11,
CFLAR, SEMA4D, TRGC1, FRYL, INTS6L, ITGB2, CD74, TRAF1, DOCK4, PZP2P, LRBA, PPARGC1B, GVINP1, NR2C2, LEF1, ZC3H6, PRKCB, SKAP1, HPGD, ZC3H12C, ITGAM, SYNE2, NAIP, ERVW-1, UBASH3A,
TSHZ2, XRN1, BRD10, UNC80, ASPA, ITGAL, NCR3, CD4, RASAL3, SYNE1, HDAC4, IKZF2, SNX20, ANKHD1, BCHE, RBL2, ABCA5, FGD3, HIPK3, MAP3K2, CNOT6L, IKZF1, NPIPB4, FCGR2B, BTAF1,
DNM1P47, CSF1R, IL2RG, MTMR10, BTG1, CARINH, RASSF2, IL10RA, MBNL3, LYST, ARHGAP25, BAZ2B, AKAP19, ABCA8, CD247, NBPF19, KAT6A, RELCH, IRF8, FRMD4B, BIN2, CXorf65, COL24A1, NRROS, TRAJ1,
LRCH1, EVL, CDH19, TRAJ2, NKTR, UBN2, SORBS1, STAT5A, NIN, CD5, AHCYL2, CSF2RB, RBM33, VPS13D, SMARCA2, HMBOX1, TNFSF8, ANKRD36, ZZEF1, ZNF106, IRF4, RNF213, HLA-DPA1, C10orf90, WDR7,
ARHGAP42, SZT2, ABCA9, JAML, ABCA10, TDRD3, SELENOP, DENND11, RRAGD, CEP350, ATAD2B, STARD9, BIRC3, RASSF5, ANKRD12, PHF14, HSPA12A, PTPRCAP, SLCO2B1, CD28, CORO1A, SETX, FCER1A, GIMAP6, HLA-DPB1,
NLRC5, CIITA, STK10, ATF7IP, LPAR6, ARHGAP45, RAPGEF4, SIRPG, CCR5, AP000769.1, AC024560.3, F13A1, SMCHD1, SGK3, TRAV8-2, CHL1, GIMAP5, ARHGEF12, RORA, GAB1, HELZ, ANKH, HOOK3, PLEKHA5, TMC8

Transcription factor: NFATC2 (nuclear factor of activated T cells 2)
